Organism: Homo sapiens
Source: DGIdb

Targets (4):
- JAK1 (Janus kinase 1): inhibitor; GuideToPharmacology
- JAK2 (Janus kinase 2): inhibitor; GuideToPharmacology, JAX-CKB
- JAK3 (Janus kinase 3): inhibitor; GuideToPharmacology, JAX-CKB
- TYK2 (tyrosine kinase 2): inhibitor; GuideToPharmacology

Compound: ILGINATINIB
